# GO0032407 mutsalpha complex binding

Organism: Mus musculus
Source: miEAA, miRWalk GO mature

microRNAs (2):
mmu-miR-136-5p, mmu-miR-301b-3p
